# PMC7865493 F1

Organism: Homo sapiens
Source: Enrichr library PFOCR Pathways 2023
Set type: genes read from a pathway figure of a published paper
Resource: https://pfocr.wikipathways.org/

Genes (10):
EGFR, IL6, IL22B, AHR, STC2, IL22, KLF6, MAF, SRC, ARNT

Study: PMC7865493
